glycosphingolipid metabolic process
Sus scrofa, Gene Ontology annotations

The chemical reactions and pathways involving glycosphingolipids, any compound with residues of sphingoid and at least one monosaccharide.

Identifier: GO:0006687
Synonyms: glycosphingolipid metabolism
Parent terms: is a glycolipid metabolic process; is a sphingolipid metabolic process
Child terms with annotated genes: ganglioside metabolic process (21); globoside metabolic process (2); glycosylceramide metabolic process (11); glycosphingolipid biosynthetic process (24); glycosphingolipid catabolic process (13)
Aspect: biological process
Evidence codes: IEA electronic annotation

Genes annotated directly (1):
- ST6GALNAC3 (ST6 N-acetylgalactosaminide alpha-2,6-sialyltransferase 3): involved in, IEA

Further genes annotated to more specific terms (40):
NEU4, A4GALT, ST3GAL1, HEXB, GALC, PLEKHA8, B4GALNT1, B3GALT1, GAL3ST1, LOC397380, CLN6, SPTLC1, B3GALT4, B3GALT2, ST6GALNAC4, SPTLC2, NEU3, GM2A, DEGS1, B4GALT6, FA2H, KDSR, ST8SIA4, ST6GALNAC5, ST8SIA6,
UGCG, SPTSSA, GBA2, GLA, B4GALT5, GBA1, GBA3, HEXA, NEU2, FUT9, NEU1, B4GALT3, ST6GALNAC6, GLB1, ST3GAL2
